immunoglobulin V(D)J recombination
Macaca mulatta, Gene Ontology annotations

The process in which immunoglobulin gene segments are recombined within a single locus utilizing the conserved heptamer and nonomer recombination signal sequences (RSS). For immunoglobulin heavy chains V, D, and J gene segments are joined, and for immunoglobulin light chains V and J gene segments are joined.

Identifier: GO:0033152
Synonyms: immunoglobulin V(D)J joining
Parent terms: is a somatic recombination of immunoglobulin gene segments; is a V(D)J recombination
Child terms with annotated genes: immunoglobulin heavy chain V-D-J recombination (3)
Aspect: biological process
Evidence codes: IBA biological aspect of ancestor; IEA electronic annotation

Genes annotated directly (2):
- CYREN (cell cycle regulator of NHEJ): involved in, IEA
- NHEJ1 (non-homologous end joining factor 1): involved in, IEA

Genes annotated directly: involved in, IBA (4):
LIG4, PRKDC, TCF3, XRCC4

Further genes annotated to more specific terms (3):
SMC2, YY1, SMC4
